microRNA set: negative regulation of cell cycle phase transition (GO:1901988)
Species: Homo sapiens
Database: miEAA, GO Annotations indirect mature

microRNAs (23):
hsa-miR-1224-5p, hsa-miR-1260b, hsa-miR-148b-3p, hsa-miR-26b-5p, hsa-miR-27a-3p, hsa-miR-3116, hsa-miR-3150b-3p, hsa-miR-3180-5p, hsa-miR-335-5p, hsa-miR-3663-3p, hsa-miR-3690, hsa-miR-3915, hsa-miR-424-5p, hsa-miR-4638-3p, hsa-miR-4689, hsa-miR-4784, hsa-miR-520a-5p, hsa-miR-525-5p, hsa-miR-526b-5p, hsa-miR-6858-5p, hsa-miR-9-5p, hsa-miR-93-5p, hsa-miR-942-3p
